GO term: lytic vacuole
Species: Saccharomyces cerevisiae S288C
Database: Gene Ontology annotations
Description: A vacuole that is maintained at an acidic pH and which contains degradative enzymes, including a wide variety of acid hydrolases.
Identifier: GO:0000323
Parent terms: is a vacuole
Child terms with annotated genes: fungal-type vacuole (460); lytic vacuole membrane (225)
Aspect: cellular component
Further genes annotated only to more specific terms: 458
Evidence codes: IBA biological aspect of ancestor; IEA electronic annotation

Genes annotated directly (2):
- ERS1 (cystinosin-like protein ERS1): located in, IEA
- VPS38 (Vps38p): is active in, IBA
